GO term: response to L-cysteine
Species: Mus musculus
Database: Gene Ontology annotations
Description: Any process that results in a change in state or activity of a cell or an organism (in terms of movement, secretion, enzyme production, gene expression, etc.) as a result of a L-cysteine stimulus.
Identifier: GO:1901367
Parent terms: is a response to amino acid; is a response to nitrogen compound; is a response to oxygen-containing compound
Aspect: biological process
Evidence codes: ISO sequence orthology

Genes annotated directly (1):
- Gmps (guanine monophosphate synthetase): involved in, ISO
